Organism: Schizosaccharomyces pombe
Source: PomBase single-locus phenotype annotations

Genes whose perturbation gives this phenotype (2):
- cgs2 (dual-specifity cAMP/cGMP phosphodiesterase Cgs2): cgs2delta (deletion, Substance quantification) PMID:1340462; cgs2-2 (nucleotide_insertion, Not assayed or wild type, Substance quantification) PMID:8227198
- gpa2 (heterotrimeric G protein alpha-2 subunit Gpa2): gpa2-R176H (amino_acid_mutation, Not assayed or wild type, Substance quantification) PMID:1340462; gpa2-Q202L (amino_acid_mutation, Not assayed or wild type, Substance quantification) PMID:1340462

Phenotype: increased cellular cAMP level during cellular response to glucose stimulus
A cell phenotype in which the amount of cyclic AMP measured in a cell is higher than normal during a cellular response to glucose stimulus.
Identifier: FYPO:0001664
Synonyms: increased cellular cAMP level in response to glucose stimulus; increased cellular cyclic AMP level during cellular response to glucose stimulus
Parent terms: is a increased cellular cAMP level
